# TG(20:2n6/22:5(4Z,7Z,10Z,13Z,16Z)/22:4(7Z,10Z,13Z,16Z))

Organism: Homo sapiens
Source: Harmonizome dataset HMDB Metabolites of Enzymes
Set type: metabolite
Association: protein-metabolite associations by manual literature curation
Measurement: association by literature curation

Genes (34):
- CES1 (carboxylesterase 1)
- CPT2 (carnitine palmitoyltransferase 2)
- LIPF (lipase F, gastric type)
- LIPC (lipase C, hepatic type)
- APOB (apolipoprotein B)
- SLC27A1 (solute carrier family 27 member 1)
- MGLL (monoglyceride lipase)
- CPT1A (carnitine palmitoyltransferase 1A)
- DGAT2 (diacylglycerol O-acyltransferase 2)
- MOGAT1 (monoacylglycerol O-acyltransferase 1)
- LIPG (lipase G, endothelial type)
- PLB1 (phospholipase B1)
- PNPLA3 (patatin like domain 3, 1-acylglycerol-3-phosphate O-acyltransferase)
- APOC3 (apolipoprotein C3)
- PNLIPRP1 (pancreatic lipase related protein 1)
- DGAT1 (diacylglycerol O-acyltransferase 1)
- APOA5 (apolipoprotein A5)
- MTTP (microsomal triglyceride transfer protein)
- APOA4 (apolipoprotein A4)
- CPT1B (carnitine palmitoyltransferase 1B)
- MOGAT2 (monoacylglycerol O-acyltransferase 2)
- PNLIPRP2 (pancreatic lipase related protein 2 (gene/pseudogene))
- PNLIP (pancreatic lipase)
- APOA1 (apolipoprotein A1)
- LPL (lipoprotein lipase)
- CD36 (CD36 molecule (CD36 blood group))
- APOE (apolipoprotein E)
- MOGAT3 (monoacylglycerol O-acyltransferase 3)
- LIPA (lipase A, lysosomal acid type)
- CEL (carboxyl ester lipase)
- CETP (cholesteryl ester transfer protein)
- LIPE (lipase E, hormone sensitive type)
- P4HB (prolyl 4-hydroxylase subunit beta)
- PNPLA4 (patatin like domain 4, phospholipase and triacylglycerol lipase)

Link: http://www.hmdb.ca/metabolites/HMDB53554
